# Pantoprazole Metabolism Pathway

Organism: Mus musculus
Source: PathWhiz, Enrichment Map gene sets
Note: members projected from human orthologs

Genes (2):
Atp4a, Atp4b

Identifier: PW000591
